Sodium Fluoride
Homo sapiens, Harmonizome dataset CTD Gene-Chemical Interactions

A metal fluoride salt with a Na(+) counterion. (Chemical Entities of Biological Interest Ontology, CHEBI_28741)

Link: http://ctdbase.org/detail.go?type=chem&acc=D012969
Set type: chemical
Association: gene-chemical associations by manual literature curation
Measurement: association by literature curation

Genes (69):
MAOA, CASP8, ICAM1, HSPA5, MAPKAPK2, BCL2, ALOX15B, AKT1, KLK4, MAPK1, ALOX15, CHRNA4, ADRB1, ATG7, TP53, RUNX2, IL1B, CLU, PTGS2, EIF2A, PEG3, HAVCR1, SHH, SELE, SMO,
GLUD1, PARP1, CYCS, CASP9, CTNNB1, MAP2K1, AADAC, GLI1, CASP3, CAT, LPO, SPP1, CST3, DKK1, RELA, H19, CD3E, ERN1, DDIT3, CD3G, MAP1LC3A, PGR, FSHR, CA2, B2M,
ESR1, CHRNA7, CDKN1A, GSK3B, MAPK3, LHCGR, BAX, FAS, BAD, SIRT1, MMP20, IGF1, ATG5, ABCC1, ALAD, MAP2K2, XBP1, ACHE, G6PD
